NURR1 (part 1 of 3)
Homo sapiens, Harmonizome dataset MotifMap Predicted Transcription Factor Targets

nuclear receptor subfamily 4, group A, member 2. This gene encodes a member of the steroid-thyroid hormone-retinoid receptor superfamily. The encoded protein may act as a transcription factor. Mutations in this gene have been associated with disorders related to dopaminergic dysfunction, including Parkinson disease, schizophernia, and manic depression. Misregulation of this gene may be associated with rheumatoid arthritis. Alternatively spliced transcript variants have been described, but their biological validity has not been determined. [provided by RefSeq, Jul 2008] (NCBI Entrez Gene Database, 4929)

Set type: transcription factor
Association: target gene-transcription factor associations predicted using known transcription factor binding site motifs
Measurement: association by computational motif search

Genes (8292):
A4GALT, AA06, AACS, AADAC, AADACL2, AADACL4, AADAT, AAK1, AAMDC, AARS2, AASDHPPT, AATF, ABAT, ABCA1, ABCA13, ABCA17P, ABCA2, ABCA4, ABCB1, ABCB5, ABCC1, ABCC10, ABCC12, ABCC13, ABCC4,
ABCC6, ABCC8, ABCD1, ABCD4, ABCF2, ABCF3, ABCG1, ABCG2, ABCG5, ABCG8, ABHD10, ABHD12, ABHD16A, ABHD16B, ABHD17C, ABHD2, ABI2, ABLIM1, ABLIM2, ABLIM3, ABRA, ABRACL, ABT1, ABTB1, ABTB2,
ABTB3, ACAA1, ACACA, ACACB, ACAD10, ACADM, ACADS, ACADVL, ACAP1, ACAT2, ACCS, ACD, ACE, ACE2, ACER2, ACER3, ACHE, ACOD1, ACOT11, ACOT12, ACOT7, ACOT9, ACOX1, ACOXL, ACP2,
ACP3, ACP4, ACP5, ACP6, ACR, ACRBP, ACSL1, ACSL4, ACSL5, ACSL6, ACSM1, ACSM2B, ACTA2, ACTB, ACTBL2, ACTG2, ACTL6B, ACTMAP, ACTN1, ACTN3, ACTR3B, ACTRT2, ACTRT3, ACVR1B, ACVRL1,
ACY1, ACY3, ADA, ADA2, ADAD1, ADAD2, ADAM10, ADAM11, ADAM15, ADAM17, ADAM19, ADAM23, ADAM29, ADAM33, ADAM3A, ADAM8, ADAMDEC1, ADAMTS12, ADAMTS13, ADAMTS14, ADAMTS16, ADAMTS17, ADAMTS19, ADAMTS2, ADAMTS3,
ADAMTS6, ADAMTS7, ADAMTS8, ADAMTS9, ADAMTSL1, ADAR, ADCK1, ADCK2, ADCK5, ADCY10, ADCY10P1, ADCY2, ADCY3, ADCY4, ADCY7, ADCYAP1, ADD2, ADGB, ADGRA2, ADGRA3, ADGRB2, ADGRB3, ADGRD2, ADGRF2P, ADGRF5,
ADGRG1, ADGRG2, ADGRG3, ADGRG4, ADGRG5, ADGRG6, ADGRL2, ADGRL4, ADGRV1, ADH5, ADH6, ADIG, ADIPOQ, ADIPOR2, ADK, ADNP2, ADO, ADORA2A, ADORA2A-AS1, ADORA2B, ADORA3, ADPRH, ADPRHL1, ADPRM, ADPRS,
ADRA1A, ADRA2B, ADRM1, ADTRP, AEBP1, AEBP2, AFAP1L1, AFDN, AFDN-DT, AFG2B, AFG3L1P, AFM, AFMID, AGAP1, AGAP2, AGAP3, AGBL1, AGBL1-AS1, AGBL2, AGBL4, AGBL5, AGER, AGGF1, AGO1, AGPAT2,
AGPAT3, AGPAT5, AGR2, AGRP, AGT, AGTR1, AGXT, AHCYL1, AHDC1, AHI1, AHNAK2, AHR, AHRR, AHSA1, AHSP, AIF1L, AIFM1, AIFM3, AIM2, AIMP1, AIRE, AJAP1, AJM1, AK4, AK5,
AK8, AK9, AKAP1, AKAP12, AKAP13, AKAP19, AKAP4, AKAP5, AKAP8, AKAP8L, AKAP9, AKIP1, AKNA, AKNAD1, AKR1B1, AKR1D1, AKT2, AKT3, ALCAM, ALDH1A2, ALDH1A3, ALDH1B1, ALDH1L1, ALDH1L1-AS2, ALDH3A2,
ALDH3B1, ALDH3B2, ALDH8A1, ALDH9A1, ALDOA, ALDOB, ALDOC, ALG11, ALG14, ALG3, ALG8, ALG9, ALKAL2, ALKBH2, ALKBH3, ALKBH5, ALKBH7, ALLC, ALOX12, ALOX12B, ALOX15, ALOX5, ALOX5AP, ALPG, ALPK3,
ALX1, ALX3, ALX4, ALYREF, AMBP, AMD1, AMER3, AMFR, AMHR2, AMIGO3, AMOTL1, AMPD2, AMPD3, AMPH, AMZ1, ANAPC15, ANAPC1P1, ANAPC2, ANAPC4, ANAPC5, ANG, ANGPT1, ANGPT4, ANHX, ANK2,
ANKFN1, ANKFY1, ANKHD1, ANKHD1-EIF4EBP3, ANKRD10, ANKRD11, ANKRD12, ANKRD13A, ANKRD13B, ANKRD13C, ANKRD13D, ANKRD16, ANKRD2, ANKRD27, ANKRD31, ANKRD42, ANKRD44, ANKRD49, ANKRD50, ANKRD52, ANKRD6, ANKRD9, ANKS1A, ANKS6, ANKUB1,
ANKZF1, ANLN, ANO1, ANO10, ANO4, ANO9, ANP32A, ANP32E, ANPEP, ANXA10, ANXA11, ANXA2, ANXA3, ANXA4, ANXA7, ANXA8, AOC3, AP1G1, AP1G2, AP1S2, AP1S3, AP2A1, AP2B1, AP2M1, AP2S1,
AP3B2, AP3D1, AP3M2, AP5S1, AP5Z1, APBA2, APBB1, APBB2, APBB3, APC, APC2, APCDD1L-DT, APEH, APH1A, APIP, APLP2, APMAP, APOA1, APOA4, APOB, APOBEC2, APOBEC3B, APOBEC3D, APOC1, APOD,
APOLD1, APOM, APOOL, APP, APPL1, APPL2, APRG1, APRT, AQP1, AQP10, AQP11, AQP2, AQP4-AS1, AQP5, AQP6, AQR, ARAP1, ARC, ARFGAP2, ARFGEF3, ARFIP1, ARG2, ARGLU1, ARGLU1-DT, ARHGAP1,
ARHGAP11A, ARHGAP11B, ARHGAP12, ARHGAP18, ARHGAP21, ARHGAP22, ARHGAP23, ARHGAP24, ARHGAP25, ARHGAP26, ARHGAP26-AS1, ARHGAP27, ARHGAP28, ARHGAP31, ARHGAP33, ARHGAP39, ARHGAP4, ARHGAP40, ARHGAP42, ARHGAP45, ARHGAP9, ARHGDIB, ARHGDIG, ARHGEF1, ARHGEF10L,
ARHGEF11, ARHGEF16, ARHGEF18, ARHGEF28, ARHGEF3-AS1, ARHGEF33, ARHGEF37, ARHGEF38-IT1, ARHGEF39, ARHGEF4, ARHGEF40, ARHGEF5, ARHGEF7, ARHGEF9, ARID1A, ARID4A, ARID4B, ARID5A, ARIH2, ARK2C, ARK2N, ARL11, ARL14EP, ARL14EPL, ARL4D,
ARL5A, ARL5B, ARL5C, ARL6, ARL6IP1, ARL6IP4, ARL6IP5, ARL6IP6, ARMC3, ARMCX1, ARMCX4, ARMCX6, ARMH3, ARMH4, ARMS2, ARNT, ARNT2, ARPC2, ARPP21, ARR3, ARRB1, ARRB2, ARRDC1, ARRDC4, ARSA,
ARSG, ART1, ART4, ART5, ARTN, ARX, ASAP1, ASAP1-IT1, ASAP2, ASB10, ASB15, ASB16, ASB18, ASB2, ASB3, ASCC1, ASCC2, ASCC3, ASCL1, ASCL2, ASGR2, ASH1L-AS1, ASH2L, ASIC1, ASIC4,
ASNSD1, ASPA, ASPM, ASPNAT, ASS1, ASTE1, ASTL, ASTN1, ASXL2, ASXL3, ATAD2, ATF2, ATF3, ATF6B, ATF7, ATF7IP, ATG10, ATG16L1, ATG16L2, ATG2A, ATG4A, ATG4B, ATG7, ATG9B, ATIC,
ATN1, ATOH8, ATOSA, ATOSB, ATP10D, ATP11C, ATP12A, ATP13A1, ATP13A3-DT, ATP13A4, ATP1A1, ATP1A2, ATP1A4, ATP1B2, ATP1B4, ATP2A1, ATP2A2, ATP2B2, ATP2B3, ATP2B4, ATP2C2, ATP4A, ATP4B, ATP5F1A, ATP5F1B,
ATP5F1C, ATP5MC1, ATP5MF, ATP5MG, ATP5PD, ATP5PO, ATP6AP1L, ATP6V0A1, ATP6V0B, ATP6V0C, ATP6V0D1, ATP6V0E1, ATP6V1B1, ATP6V1D, ATP6V1F, ATP6V1G2-DDX39B, ATP7A, ATP7B, ATP8A2, ATP8B2, ATP8B5P, ATP9B, ATPAF2, ATRAID, ATRIP,
ATRN, ATRNL1, ATXN1, ATXN2, ATXN2L, ATXN7, ATXN7L1, ATXN7L2, AUP1, AURKAIP1, AURKB, AUTS2, AVP, AXIN2, AZIN1, B3GALNT2, B3GALT1, B3GALT5, B3GAT1-DT, B3GLCT, B3GNT2, B3GNT7, B4GALNT1, B4GALT1, B4GALT2,
B4GALT3, B4GALT4, B4GALT7, B9D1, BAALC, BACH1, BAD, BAG6, BAHD1, BAIAP2, BAIAP2-DT, BAIAP2L1, BAIAP2L2, BAIAP3, BAMBI, BANCR, BANF1, BANF2, BARD1, BARHL1, BARX2, BASP1, BASP1-AS1, BAX, BAZ2A,
BBC3, BBOF1, BBOX1, BBS1, BBS10, BBS2, BBS7, BBS9, BBX, BCAP31, BCAR1, BCAR3, BCAS1, BCAT2, BCDIN3D-AS1, BCL11A, BCL2, BCL2L1, BCL2L14, BCL2L2, BCL2L2-PABPN1, BCL6, BCL7C, BCL9, BCO2,
BCOR, BCORL1, BCR, BCS1L, BCYRN1, BDH1, BDKRB1, BDP1, BEAN1, BEND2, BEND4, BEND5, BEND7, BEST1, BEST3, BEST4, BET1L, BEX1, BEX3, BFSP1, BFSP2, BGLAP, BHLHA15, BHLHA9, BHLHE40,
BHMT, BHMT2, BICD2, BICDL1, BICRA, BICRAL, BKGD, BLID, BLM, BLNK, BLOC1S6, BLTP1, BLTP3A, BLTP3B, BMAL1, BMP1, BMP10, BMP2, BMP2K, BMP5, BMP7, BMP8A, BMP8B, BMPER, BMPR1B,
BMPR2, BMS1, BMX, BNC2, BNIP1, BNIP2, BOC, BOD1, BOD1L1, BOD1L2, BOK, BOLA2, BOLA3-DT, BOP1, BORA, BORCS8, BPESC1, BPGM, BPI, BPIFA1, BPIFB1, BPIFB2, BPIFC, BRCA1, BRD2,
BRD3, BRD4, BRDT, BRICD5, BRK1, BRMS1, BROX, BRPF1, BRPF3, BRSK1, BRSK2, BRWD1, BSCL2, BSN, BSPRY, BSX, BTBD10, BTBD16, BTBD17, BTBD3, BTBD7, BTC, BTD, BTF3, BTG1,
BTG4, BTK, BTN1A1, BTN2A2, BTRC, BUB3, BZW2, C10orf71, C10orf88, C10orf90, C11orf24, C11orf42, C11orf68, C11orf86, C11orf91, C12orf42, C12orf56, C12orf75, C13orf42, C14orf180, C15orf32, C15orf40, C15orf61, C16orf46, C16orf78,
C16orf90, C17orf67, C17orf75, C17orf78, C19orf67, C19orf81, C1GALT1C1, C1orf115, C1orf141, C1orf146, C1orf167, C1orf174, C1orf198, C1orf21, C1orf226, C1orf50, C1orf52, C1orf87, C1orf94, C1QA, C1QTNF1, C1QTNF2, C1QTNF7, C1QTNF9, C20orf173,
C20orf204, C20orf96, C22orf31, C2CD2, C2CD3, C2CD4A, C2orf15, C2orf80, C3orf18, C3orf22, C3orf49, C4A, C4B_2, C5, C5AR1, C5AR2, C5orf22, C5orf24, C5orf63, C6orf118, C6orf132, C6orf136, C6orf163, C6orf52, C6orf58,
C7, C8A, C8B, C8orf34, C8orf48, C8orf74, C8orf82, C9orf153, C9orf50, CA10, CA12, CA13, CA2, CA3, CA4, CA5B, CA7, CA8, CAAP1, CAB39, CABCOCO1, CABIN1, CABP1, CABP4, CABYR,
CACFD1, CACHD1, CACNA1B, CACNA1C, CACNA1D, CACNA1E, CACNA1G, CACNA1G-AS1, CACNA1H, CACNA1I, CACNA2D3, CACNA2D4, CACNB2, CACNB3, CACNB4, CACNG1, CACNG3, CACNG4, CACNG5, CACNG6, CACTIN-AS1, CACUL1, CADM1, CADM2, CADM2-AS2,
CAHM, CALB1, CALB2, CALCA, CALCB, CALCOCO1, CALD1, CALHM2, CALHM3, CALHM4, CALM1, CALM3, CALML3, CALML5, CALU, CALY, CAMK1D, CAMK2A, CAMK2D, CAMK2G, CAMK2N1, CAMK4, CAMKK1, CAMKK2, CAMKV,
CAMLG, CAMP, CAMSAP3, CAMTA1, CAMTA2, CAND1, CAP1, CAP2, CAPN11, CAPN13, CAPN3, CAPN8, CAPN9, CAPRIN1, CAPRIN2, CAPZA2, CARD10, CARD18, CARD9, CARMIL2, CARMIL3, CARNS1, CARS2, CASC2, CASD1,
CASK, CASKIN1, CASP16P, CASP2, CASP3, CASP4, CASP7, CASP8, CASP8AP2, CASP9, CASQ1, CASR, CAST, CASTOR1, CATSPERE, CAVIN2, CAVIN3, CBFA2T3, CBFB, CBLB, CBLIF, CBLL2, CBLN2, CBR4, CBX2,
CBX4, CBX6, CBY2, CBY3, CC2D1A, CC2D2A, CCDC102B, CCDC12, CCDC120, CCDC13, CCDC13-AS1, CCDC136, CCDC140, CCDC141, CCDC144BP, CCDC146, CCDC148, CCDC149, CCDC154, CCDC159, CCDC162P, CCDC166, CCDC167, CCDC169, CCDC170,
CCDC171, CCDC174, CCDC178, CCDC180, CCDC181, CCDC191, CCDC197, CCDC25, CCDC28B, CCDC30, CCDC33, CCDC34, CCDC38, CCDC40, CCDC47, CCDC50, CCDC51, CCDC54, CCDC57, CCDC61, CCDC62, CCDC66, CCDC69, CCDC70, CCDC71,
CCDC78, CCDC8, CCDC80, CCDC81, CCDC82, CCDC85A, CCDC88A, CCDC88B, CCDC88C, CCDC9, CCDC93, CCDC9B, CCER1, CCIN, CCK, CCKAR, CCL13, CCL14, CCL15-CCL14, CCL16, CCL18, CCL22, CCL25, CCL26, CCL27,
CCL28, CCL3, CCL3L1, CCL3L3, CCL4, CCL4L2, CCM2, CCM2L, CCN1, CCN2, CCN5, CCNB1, CCNB1IP1, CCNB2, CCNB3, CCND2, CCND3, CCNH, CCNJL, CCNL1, CCNY, CCR3, CCR4, CCR6, CCR7,
CCR9, CCRL2, CCS, CCSER1, CCT5, CCT7, CD109, CD151, CD160, CD164L2, CD1B, CD1E, CD200R1L, CD244, CD247, CD27, CD274, CD276, CD2AP, CD300E, CD300LG, CD34, CD36, CD37, CD38,
CD4, CD40, CD46, CD48, CD5, CD55, CD6, CD63, CD72, CD79B, CD80, CD84, CD8B, CD9, CD96, CD99L2, CDAN1, CDC14A, CDC14B, CDC20, CDC27, CDC34, CDC42BPG, CDC42EP1, CDC42EP2,
CDC42EP3, CDC45, CDC50A, CDC50CP, CDC6, CDC7, CDCA2, CDCA5, CDCP2, CDH13, CDH17, CDH18, CDH19, CDH2, CDH22, CDH23, CDH24, CDH26, CDH4, CDH5, CDH8, CDHR3, CDIN1, CDK10, CDK13,
CDK14, CDK15, CDK18, CDK2, CDK2AP1, CDK2AP2, CDK4, CDK5RAP2, CDK5RAP3, CDK6, CDK7, CDK8, CDKL1, CDKL3, CDKN1A, CDKN1B, CDKN2B-AS1, CDKN2C, CDR1, CDR3, CDRT7, CDS2, CDX1, CEACAM1, CEACAM19,
CEBPD, CEBPG, CECR2, CELA1, CELA2A, CELA2B, CELA3A, CELA3B, CELF3, CELF4, CELF6, CEMP1, CENATAC, CEND1, CENPB, CENPM, CENPN, CENPS, CENPS-CORT, CEP112, CEP120, CEP126, CEP135, CEP164, CEP170B,
CEP170P1, CEP290, CEP350, CEP57L1, CEP63, CEP68, CEP78, CEP85L, CEP89, CEP95, CEPT1, CERCAM, CERKL, CERS5, CERT1, CES1, CES3, CETN2, CETP, CFAP100, CFAP107, CFAP119, CFAP141, CFAP161, CFAP20DC,
CFAP276, CFAP298, CFAP300, CFAP410, CFAP47, CFAP52, CFAP54, CFAP65, CFAP91, CFAP95, CFAP96, CFAP97D1, CFB, CFC1B, CFD, CFI, CFL1, CFL1P1, CFLAR, CFTR, CGB3, CH25H, CHAC1, CHAD, CHAT,
CHCHD2, CHCT1, CHD3, CHD5, CHD9, CHEK2, CHGA, CHI3L1, CHIA, CHIAP2, CHIC2, CHIT1, CHL1, CHM, CHML, CHMP6, CHN2, CHODL, CHRAC1, CHRD, CHRDL1, CHRDL2, CHRFAM7A, CHRM1, CHRM2,
CHRM3, CHRM4, CHRNA1, CHRNA3, CHRNA7, CHRNE, CHRNG, CHST1, CHST13, CHST14, CHST3, CHST4, CHST6, CHST8, CHST9, CHSY3, CHTF18, CHTOP, CHUK, CHURC1, CHURC1-FNTB, CIAO1, CIAO3, CIAPIN1, CIB2,
CIB3, CIBAR1, CIBAR1-DT, CIDEA, CIDECP1, CIMAP1A, CIMAP1C, CIMAP2, CIMIP2A, CIMIP2C, CIP2A, CIRBP-AS1, CIROZ, CISD1, CISD2, CISD3, CISH, CIT, CITED1, CIZ1, CKAP2, CKB, CKM, CKMT2, CLASP1,
CLASP2, CLASRP, CLBA1, CLCA2, CLCC1, CLCN1, CLCN2, CLCN4, CLCN5, CLCNKA, CLDN1, CLDN10, CLDN11, CLDN12, CLDN14, CLDN16, CLDN17, CLDN18, CLDN19, CLDN2, CLDN20, CLDN24, CLDN4, CLDN6, CLDND1,
CLEC11A, CLEC16A, CLEC18B, CLEC19A, CLEC3A, CLEC4A, CLEC4G, CLEC7A, CLIC4, CLIC5, CLIP1, CLIP2, CLK3, CLK4, CLLU1, CLN3, CLN6, CLOCK, CLPP, CLPTM1, CLPX, CLRN1, CLSTN3, CLTA, CLTC,
CLTCL1, CLU, CLUH, CLUL1, CLVS1, CLVS2, CLXN, CMA1, CMAHP, CMIP, CMPK2, CMTM3, CNEP1R1, CNGA1, CNGA2, CNGA3, CNGA4, CNGB3, CNIH3, CNKSR2, CNN1, CNNM3, CNNM4, CNOT6, CNOT6L,
CNOT8, CNPPD1, CNR1, CNRIP1, CNTFR, CNTN1, CNTN2, CNTNAP1, CNTNAP2, CNTNAP4, CNTRL, COA1, COA6, COASY, COBL, COG1, COG2, COG5, COG8, COL11A2, COL13A1, COL14A1, COL15A1, COL16A1, COL17A1,
COL19A1, COL1A1, COL1A2, COL20A1, COL21A1, COL22A1, COL23A1, COL24A1, COL28A1, COL3A1, COL4A2, COL4A2-AS1, COL4A3, COL4A6, COL5A1, COL6A1, COL6A3, COL6A4P1, COL6A6, COL8A1, COL8A2, COL9A2, COL9A3, COLGALT1, COLGALT2,
COLQ, COMMD9, COMP, COMT, COP1, COPB1, COPG2, COPRS, COPS4, COPS7B, COPS8, COPZ1, COPZ2, COQ10A, COQ7, COQ8A, COQ9, CORO1B, CORO2B, CORO7, CORO7-PAM16, COX10, COX11, COX14, COX5B,
COX6A1, COX6C, COX7A1, COX7C, CPA1, CPA2, CPD, CPEB1, CPEB4, CPLX2, CPLX4, CPN2, CPNE1, CPNE2, CPNE3, CPNE4, CPNE5, CPNE6, CPQ, CPS1, CPSF3, CPSF4L, CPSF6, CPSF7, CPT1C,
CPT2, CR1L, CRABP2, CRACD, CRAMP1, CRAT, CRB1, CRB2, CREB3L2, CREB5, CREBRF, CREG1, CRELD2, CREM, CRH, CRHR1, CRHR2, CRIP1, CRIP2, CRIP3, CRIPTO, CRISPLD1, CRLF1, CRLS1, CRNDE,
CRNKL1, CROCC, CRTAC1, CRTC3, CRY2, CRYAB, CRYBB1, CRYBB2, CRYBB2P1, CRYBG2, CRYGD, CRYL1, CRYZ, CRYZL1, CSAD, CSDC2, CSE1L, CSF1R, CSF2, CSF2RB, CSH1, CSH2, CSHL1, CSK, CSMD1,
CSMD3, CSN1S1, CSN1S2BP, CSNK1A1P1, CSNK1D, CSNK1E, CSNK1G1, CSNK1G2, CSNK2A2, CSNK2B, CSPG5, CSPP1, CSRNP1, CSRNP3, CSRP1, CSRP2, CSRP3, CST13P, CST3, CSTA, CT62, CTBP1, CTBP2, CTC1, CTCF,
CTCFL, CTF1, CTH, CTIF, CTNNA1, CTNNA3, CTNNBL1, CTNND1, CTPS1, CTPS2, CTRC, CTSA, CTSD, CTSE, CTSH, CTSK, CTTN, CTTNBP2NL, CUBN, CUEDC2, CUL1, CUL2, CUL4A, CUL5, CUL7,
CUL9, CUX1, CUX2, CWC15, CWC25, CWH43, CX3CL1, CXADR, CXCL12, CXCL16, CXCR3, CXorf38, CXorf49B, CXorf51A, CXXC4, CXXC5, CYB561A3, CYB561D1, CYB5A, CYB5R2, CYB5R4, CYB5R5, CYBA, CYBB, CYBRD1,
CYC1, CYCS, CYFIP2, CYLC2, CYLD, CYMP, CYP11A1, CYP19A1, CYP1A2, CYP21A2, CYP26C1, CYP27A1, CYP27B1, CYP2C8, CYP2J2, CYP2W1, CYP46A1, CYP4A11, CYP4B1, CYP4F2, CYP4F22, CYP4F8, CYP4X1, CYTL1, DAAM1,
DAAM2, DAB1, DAB2IP, DACH2, DACT1, DACT2, DACT3, DACT3-AS1, DAGLA, DALRD3, DAOA-AS1, DAP, DAPK1, DAPK2, DAXX, DBH-AS1, DBIL5P, DBN1, DBNL, DBP, DCAF10, DCAF11, DCAF12, DCAF15, DCAF17,
DCAF4, DCAF5, DCAF8L2, DCAKD, DCBLD1, DCBLD2, DCC, DCDC1, DCDC2, DCHS2, DCK, DCLK1, DCLK3, DCP1B, DCST1, DCSTAMP, DCTN2, DCUN1D4, DCXR, DDB1, DDHD1, DDI1, DDN, DDO, DDOST,
DDR1, DDRGK1, DDX11, DDX11L11, DDX12P, DDX18, DDX19B, DDX24, DDX28, DDX31, DDX39A, DDX39B, DDX42, DDX43, DDX47, DDX5, DDX52, DDX56, DDX59, DECR2, DEF8, DEFB105A, DEFB106A, DEFB110, DEFB112,
DEFB113, DEFB116, DEFB124, DEFB129, DEFB132, DEFB136, DEGS2, DELE1, DELEC1, DENND1A, DENND1B, DENND2A, DENND2B, DENND4B, DENND4C, DENND5A, DENND5B-AS1, DENND6B, DEPDC5, DERL1, DES, DEUP1, DEXI, DGAT2, DGAT2L6,
DGCR2, DGKA, DGKD, DGKG, DGKH, DGKK, DGKZ, DHCR24, DHDDS, DHH, DHRS11, DHRS2, DHRS3, DHRS7B, DHRS9, DHX30, DHX33, DHX34, DHX40, DIAPH3-AS1, DICER1, DIDO1, DIMT1, DIO3OS, DIP2A,
DIP2A-IT1, DIP2B, DIP2C, DIPK1A, DIPK1B, DIPK2A, DIPK2B, DIRAS1, DIS3, DIS3L2, DISP1, DISP3, DIXDC1, DKC1, DKFZp451B082, DLEC1, DLEU1, DLEU7, DLG1-AS1, DLG2, DLG3, DLG5, DLGAP1, DLGAP1-AS1, DLGAP2,
DLGAP4, DLL1, DLL3, DLX2, DLX3, DLX4, DLX6-AS1, DMAC2L, DMAP1, DMBX1, DMD, DMKN, DMRT1, DMRT3, DMRTA1, DMRTB1, DMRTC1, DMRTC2, DMTN, DMWD, DNAAF10, DNAAF2, DNAAF6, DNAAF9, DNAH1,
DNAH10, DNAH11, DNAH12, DNAH2, DNAH5, DNAH6, DNAH8, DNAI2, DNAI3, DNAI7, DNAJA1, DNAJA4, DNAJB1, DNAJB12, DNAJB6, DNAJB9, DNAJC1, DNAJC13, DNAJC17, DNAJC24, DNAJC27-AS1, DNAJC28, DNAJC3, DNAJC30, DNAJC4,
DNAJC5, DNAJC5B, DNAJC6, DNAL4, DNASE1L2, DNASE1L3, DNASE2B, DNER, DNHD1, DNLZ, DNM1, DNM2, DNM3, DNMBP, DNMT1, DNMT3A, DNPEP, DNTT, DOC2GP, DOCK1, DOCK10, DOCK11, DOCK2, DOCK4, DOCK5,
DOCK7, DOCK8, DOCK8-AS1, DOCK9, DOK5, DOK6, DOK7, DOLK, DOP1A, DPEP2, DPEP3, DPH1, DPH2, DPH6, DPH6-DT, DPM1, DPM2, DPP3, DPP6, DPPA2, DPPA3, DPPA4, DPT, DPY19L2P3, DPY19L3,
DPYD-AS1, DPYS, DPYSL2, DPYSL5, DRAP1, DRC10, DRC2, DRC3, DRC9, DRD2, DRD3, DRGX, DROSHA, DRP2, DSC2, DSCAM, DSCAML1, DSCC1, DSCR10, DSCR9, DSE, DSG3, DSPP, DST, DSTN,
DSTYK, DTL, DTNA, DTNB, DTNBP1, DTWD1, DTX2, DTX3, DTX3L, DUBR, DUOX1, DUOX2, DUOXA1, DUS1L, DUSP1, DUSP14, DUSP15, DUSP18, DUSP22, DUSP28, DUSP5, DUSP6, DUSP7, DUSP9, DVL3,
DYM, DYNC1H1, DYNC1I1, DYNC1I2, DYNC2I1, DYNC2I2, DYNLL1, DYNLL2, DYNLRB2, DYNLT1, DYNLT2, DYNLT4, DYNLT5, DYRK1A, DYRK2, DYRK3, DYRK4, DYSF, DZANK1, DZIP1, DZIP1L, DZIP3, E2F4, E2F5, E4F1,
EAF1, EBAG9, EBF2, EBI3, EBLN2, ECE1, ECE2, ECEL1, ECHDC2, ECI1, ECM1, ECM2, ECPAS, ECRG4, EDARADD, EDC4, EDEM1, EDEM3, EDF1, EDN1, EDN3, EDNRA, EED, EEF1A2, EEF1AKMT2,
EEF1AKMT3, EEF1B2, EEF1DP3, EEIG2, EFCAB10, EFCAB11, EFCAB13, EFCAB14, EFCAB3, EFCAB6, EFEMP1, EFEMP2, EFHC2, EFHD1, EFNA1, EFNA5, EFNB1, EFR3B, EGFEM1P, EGFL7, EGFLAM, EGFLAM-AS2, EGFR, EGLN2, EGLN3,
EHBP1, EHBP1L1, EHD3, EHF, EHMT1, EID1, EID3, EIF2A, EIF2AK1, EIF2AK4, EIF2B1, EIF2B4, EIF2S1, EIF2S2, EIF3A, EIF3C, EIF3CL, EIF3E, EIF3F, EIF3I, EIF4A2, EIF4B, EIF4EBP2, EIF4EBP3, EIF4ENIF1,
EIF4G1, EIF4G3, EIF4H, EIF6, ELAC2, ELAPOR1, ELAVL4, ELF3, ELK4, ELL, ELMO2, ELMO3, ELMOD2, ELMOD3, ELN, ELOA, ELOB, ELOF1, ELOVL1, ELOVL3, ELOVL5, ELOVL6, ELP5, EMBP1, EMC8,
EMC9, EME1, EME2, EMID1, EMILIN3, EML1, EML2, EML3, EML4, EML5, EMP1, EMSY, EMX1, ENAH, ENAM, ENC1, ENG, ENGASE, ENHO, ENO1, ENO2, ENO3, ENO4, ENOSF1, ENPP4,
ENPP7, ENSA, ENTPD2, ENTPD3, ENTPD4, ENTPD5, ENTPD6, ENTPD8, ENTR1, ENTREP1, EOGT, EP400, EPAS1, EPB41, EPB41L1, EPB41L4A, EPC1, EPC2, EPCAM, EPG5, EPGN, EPHA1, EPHA1-AS1, EPHA4, EPHA7,
EPHA8, EPHB1, EPHB2, EPHB3, EPHB4, EPHB6, EPHX2, EPM2AIP1, EPN1, EPN2, EPN2-AS1, EPN3, EPO, EPPIN-WFDC6, EPS8L1, EPS8L2, EPS8L3, EPSTI1, EPX, EPYC, EQTN, ERAL1, ERAP1, ERAP2, ERBB2,
ERBB3, ERBB4, ERC1, ERC2, ERC2-IT1, ERCC1, ERCC5, ERCC6, ERCC6L2, ERCC6L2-AS1, ERF, ERFE, ERG, ERGIC1, ERGIC2, ERH, ERI2, ERI3, ERLIN2, ERMAP, ERMN, ERN1, ERN2, ERP44, ERRFI1,
ESCO2, ESF1, ESPN, ESPNL, ESR1, ESR2, ESRP1, ESRRA, ESRRG, ESYT1, ESYT2, ETNK2, ETS1, ETV3, ETV4, ETV5, ETV7, EVA1C, EVC2, EVI2A, EVI5L, EVL, EVX1, EWSAT1, EWSR1,
EXD3, EXOC3L1, EXOC3L4, EXOC4, EXOC6, EXOC6B, EXOC7, EXOC8, EXOSC1, EXOSC3, EXOSC8, EXOSC9, EXT1, EYA3, EZH1, EZH2, EZR, F10, F11, F12, F2RL2, F3, F9, FA2H, FAAH,
FABP1, FADS1, FADS2, FADS3, FADS6, FAF1, FAH, FAHD1, FAHD2A, FALEC, FAM107A, FAM110A, FAM111A, FAM111B, FAM114A1, FAM117B, FAM120A, FAM120B, FAM120C, FAM124A, FAM131A, FAM131B, FAM133B, FAM135A, FAM135B,
FAM13A, FAM13A-AS1, FAM13B, FAM13C, FAM149A, FAM149B1, FAM151A, FAM161B, FAM162A, FAM167A, FAM167A-AS1, FAM170B-AS1, FAM181A, FAM184A, FAM186B, FAM187A, FAM193A, FAM199X, FAM20B, FAM20C, FAM216B, FAM217A, FAM217B, FAM219A, FAM220A,
FAM221B, FAM222A-AS1, FAM222B, FAM228B, FAM229B, FAM234B, FAM241A, FAM241B, FAM24A, FAM24B, FAM25A, FAM3B, FAM47E, FAM50A, FAM53B, FAM81A, FANCC, FANCD2OS, FANCM, FARP2, FARS2, FARSB, FASTK, FAT2, FAT4,
FATE1, FAU, FAXDC2, FBF1, FBH1, FBL, FBLIM1, FBLN2, FBLN5, FBLN7, FBN3, FBXL19, FBXL21P, FBXL22, FBXL6, FBXL9P, FBXO15, FBXO2, FBXO22-AS1, FBXO28, FBXO3, FBXO36, FBXO38, FBXO39, FBXO4,
FBXO40, FBXO41, FBXO42, FBXO44, FBXO45, FBXO47, FBXO5, FBXW10, FBXW10B, FBXW11, FBXW4, FCAMR, FCGR1BP, FCGR2B, FCGR2C, FCGRT, FCHO2, FCHSD2, FCMR, FCRL1, FCRL3, FCRL6, FCRLA, FDFT1, FDPS,
FDX1, FDX2, FDXR, FECH, FEM1A, FEN1, FER, FER1L4, FER1L5, FERD3L, FERMT1, FES, FETUB, FEZ1, FEZ2, FFAR4, FGB, FGD1, FGD2, FGD3, FGD4, FGD5, FGD5-AS1, FGF10, FGF16,
FGF17, FGF2, FGF6, FGF8, FGFBP3, FGFR1, FGFR1OP2, FGFR2, FGFR3, FGFR4, FGFRL1, FGR, FH, FHAD1, FHDC1, FHIP1A, FHIP2B, FHIT, FHL1, FHOD1, FHOD3, FIBCD1, FIBIN, FICD, FIGLA,
FILIP1, FILIP1L, FIP1L1, FIRRM, FITM2, FJX1, FKBP14, FKBP15, FKBP1A-SDCBP2, FKBP2, FKBP3, FKBP5, FKBP8, FKBP9, FLAD1, FLCN, FLI1, FLII, FLJ12825, FLJ22184, FLJ31104, FLJ31662, FLJ37035, FLJ38576, FLJ38668,
FLJ40288, FLJ42351, FLJ45513, FLJ46284, FLNA, FLOT2, FLRT1, FLT3, FLT4, FLYWCH2, FMN1, FMNL1, FMNL2, FMO1, FMO3, FMR1, FN1, FNBP1, FNBP1L, FNBP4, FNDC1, FNDC3A, FNDC9, FOLR1, FOLR2,
FOSB, FOSL2, FOXA1, FOXA2, FOXB2, FOXD1, FOXD2, FOXD3, FOXE3, FOXF2, FOXG1, FOXJ1, FOXJ2, FOXN3, FOXN3-AS1, FOXN3-AS2, FOXO3, FOXO4, FOXP1, FOXP2, FOXP3, FOXP4, FOXR1, FOXRED1, FOXS1,
FPGS, FPR3, FRAS1, FRAT1, FRAT2, FREY1, FRG1, FRMD4A, FRMD4B, FRMD6, FRMPD1, FRMPD2, FRRS1, FRS3, FRY, FRYL, FSAF1, FSCB, FSCN1, FSCN2, FSD1, FSHR, FSIP2, FSTL1, FSTL3,
FUBP3, FUCA1, FUNDC2P2, FUOM, FURIN, FUS, FUT9, FXN, FXR1, FXYD2, FXYD5, FXYD6-FXYD2, FYB2, FYN, FYRD1, FZD6, FZD9, G0S2, G3BP1, G6PD, GAB3, GABARAP, GABPA, GABRA2, GABRA3,
GABRA6, GABRB2, GABRD, GABRE, GABRG2, GABRG3, GABRP, GABRQ, GAD1, GADD45G, GADL1, GAL, GALK1, GALNT10, GALNT13, GALNT14, GALNT15, GALNT16, GALNT17, GALNT2, GALNT3, GALNT5, GALNT6, GALR3, GANC,
GAP43, GAPDH, GAPT, GAPVD1, GAREM1, GAREM2, GARIN1A, GARIN1B, GARIN5A, GARIN6, GAS2, GAS2L3, GAS7, GASK1A, GATA3-AS1, GATA4, GATAD1, GATAD2A, GATAD2B, GATC, GBA1, GBA3, GBGT1, GBP1P1, GBP4,
GBP6, GBP7, GBX2, GCA, GCHFR, GCNA, GCNT1, GCNT7, GCOM1, GDA, GDF10, GDF7, GDI1, GDI2, GDNF, GDNF-AS1, GDPD2, GDPD4, GDPD5, GEN1, GET4, GFAP, GFI1, GFI1B, GFM2,
GFRA2, GFUS, GGA1, GGN, GGT1, GGT7, GGTA1P, GHR, GHRH, GHRL, GIGYF2, GINM1, GINS2, GIPC2, GIT2, GJA1, GJA4, GJB1, GJB2, GJB3, GJB5, GJB6, GJC2, GJD2, GK,
GKN2, GLB1L, GLB1L2, GLB1L3, GLDN, GLG1, GLI2, GLIPR1L2, GLIPR2, GLIS3, GLMN, GLMP, GLOD5, GLRA4, GLRX, GLUD1, GLUD2, GLUL, GLYCAM1, GLYCTK, GM2A, GMCL1, GMPPB, GMPR, GMPR2,
GMPS, GNA14, GNAI1, GNAI2, GNAI3, GNAL, GNAQ, GNAS, GNAT1, GNAZ, GNB1L, GNE, GNG11, GNG12-AS1, GNG13, GNG2, GNG3, GNG5, GNL3, GNPDA1, GNPTAB, GNS, GOLGA1, GOLGA2, GOLGA3,
GOLGA4, GOLGA5, GOLM2, GOLT1A, GON4L, GORAB, GORASP2, GOSR2, GOT1, GOT1L1, GPAM, GPAT2, GPATCH1, GPATCH2, GPATCH8, GPBAR1, GPBP1, GPBP1L1, GPC1, GPC2, GPC3, GPD1L, GPIHBP1, GPN1, GPR108,
GPR119, GPR137, GPR137B, GPR137C, GPR149, GPR15, GPR150, GPR156, GPR158, GPR161, GPR17, GPR173, GPR19, GPR20, GPR22, GPR25, GPR35, GPR37, GPR37L1, GPR55, GPR61, GPR68, GPR87, GPR88, GPRASP3,
GPRC5B, GPRC5C, GPRC5D, GPS2, GPSM1, GPSM2, GPT, GPT2, GPX2, GRAMD1B, GRAMD2A, GRAMD2B, GRAMD4, GRAP2, GRB7, GREB1L, GREM1, GREM2, GRHL1, GRHPR, GRIA2, GRIA3, GRIA4, GRID1, GRID2,
GRIK1, GRIK2, GRIK4, GRIK5, GRIN2C, GRIN2D, GRK6, GRM2, GRM5, GRM5-AS1, GRM6, GRPEL1, GRPEL2, GRTP1, GSAP, GSC, GSC2, GSDMA, GSDMD, GSE1, GSN, GSTM1, GSTM2, GSTM3, GSTM4,
GSTM5, GSTO2, GSX1, GTF2B, GTF2H1, GTF2H5, GTF2IRD1, GTF3A, GTPBP1, GTPBP10, GTPBP2, GTPBP8, GUCA1A, GUCA2A, GUCD1, GUCY1B2, GUCY2C, GUCY2EP, GUCY2F, GUCY2GP, GUK1, GULP1, GUSB, GYPA, GYPC,
GYS1, GYS2, GZMB, GZMH, H1-10-AS1, H1-8, H1-9P, H19, H2AC16, H2AC19, H2AC2P, H2AJ, H2BC17, H2BC18, H2BC21, H2BC26, H2BC4, H3-3B, H3C10, H3C14, H3C3, H3C8, H4C1, H4C14, H4C16,
H4C3, H6PD, HAAO, HABP2, HACD2, HACL2, HADH, HADHA, HAGH, HAGHL, HAND1, HAO1, HAO2, HARS1, HAS3, HAUS7, HBBP1, HBZ, HCAR1, HCAR2, HCCAT5, HCN3, HCRT, HCST, HDAC1,
HDAC11, HDAC3, HDAC4, HDAC5, HDAC6, HDAC7, HDAC8, HDGF, HDGFL1, HDGFL2, HDHD2, HDHD3, HDLBP, HEATR1, HEBP1, HEBP2, HECA, HECTD1, HECTD2, HECTD3, HECTD4, HECW1, HELB, HELZ, HENMT1
